gga-miR-12252-5p
Gallus gallus, miRDB v6.0

Method: targets predicted by MirTarget, scored from 50 to 100; a score above 80 is most likely real

Predicted targets, score 80 to 90 (4):
- LRFN5 (leucine rich repeat and fibronectin type III domain containing 5)
- AP1S2 (adaptor related protein complex 1 sigma 2 subunit)
- LOC418421 (suppressor of tumorigenicity 14 protein homolog)
- INVS (inversin)

Transcript models since retired from RefSeq, score 80 or more (4):
- XM_015294488
- XM_015294492
- XM_015294493
- XM_015300792
